Organism: Saccharomyces cerevisiae
Source: YeastEnrichr library GO Cellular Component 2018
Set type: genes annotated to a Gene Ontology cellular component

Genes (15):
- GAR1 (H/ACA snoRNP pseudouridylase subunit GAR1)
- HAS1 (ATP-dependent RNA helicase HAS1)
- LCP5 (small subunit rRNA maturation protein LCP5)
- LSM2 (Sm-like protein LSM2)
- LSM3 (U4/U6-U5 snRNP complex subunit LSM3)
- LSM4 (U6 snRNA complex subunit LSM4)
- LSM5 (RNA-binding protein LSM5)
- LSM6 (U4/U6-U5 snRNP complex subunit LSM6)
- LSM7 (Sm-like protein LSM7)
- NOP1 (rRNA methyltransferase NOP1)
- NOP56 (snoRNP complex protein NOP56)
- NOP58 (RNA-processing protein NOP58)
- PIH1 (Pih1p)
- RRP9 (ribosomal RNA-processing protein RRP9)
- SNU13 (RNA binding protein SNU13)

Gene set: small nucleolar ribonucleoprotein complex (GO:0005732)
